Organism: Caenorhabditis elegans
Source: Gene Ontology annotations
Aspect: cellular component
Evidence codes: IBA biological aspect of ancestor; IEA electronic annotation

Genes annotated directly (3):
- snr-4 (putative small nuclear ribonucleoprotein Sm D2): part of, IEA
- lsm-7 (U6 snRNA-associated Sm-like protein LSm7): part of, IBA
- snr-7 (putative small nuclear ribonucleoprotein G): part of, IBA

GO term: U12-type spliceosomal complex
Any spliceosomal complex that forms during the splicing of a messenger RNA primary transcript to excise an intron; the series of U12-type spliceosomal complexes is involved in the splicing of the majority of introns that contain atypical AT-AC terminal dinucleotides, as well as other non-canonical introns. The entire splice site signal, not just the terminal dinucleotides, is involved in determining which spliceosome utilizes the site.
Identifier: GO:0005689
Synonyms: minor (U12-type) spliceosomal complex; minor spliceosomal complex
Parent terms: is a spliceosomal complex
